Organism: Mus musculus
Source: miEAA, miRTarBase mature

microRNAs (12):
- mmu-miR-1192
- mmu-miR-1194
- mmu-miR-1195
- mmu-miR-1199-5p
- mmu-miR-1251-5p
- mmu-miR-139-5p
- mmu-miR-1896
- mmu-miR-1912-3p
- mmu-miR-3089-5p
- mmu-miR-3109-3p
- mmu-miR-495-3p
- mmu-miR-5135

microRNA set: Onecut3
